VD1
Caenorhabditis elegans, Alliance of Genome Resources curated wild-type expression

Ventral cord motor neuron, innervates ventral body muscles, probably reciprocal inhibitor

Identifier: WBbt:0004609
Parent terms: is a VD neuron; is a retrovesicular ganglion neuron

Genes expressed here (32):
- ceh-18 (Homeobox protein ceh-18;POU domain protein): (L4 larva Ce, in situ reporter) PMID:32814896
- lin-41 (Protein lin-41): (Nematoda Life Stage, expression assay) PMID:35622497
- unc-55 (Nuclear hormone receptor unc-55): (Nematoda Life Stage, in situ reporter) PMID:23376536
- ceh-58 (Homeobox domain-containing protein): (L4 larva Ce, expression assay) PMID:32814896
- zag-1 (Zinc finger E-box-binding homeobox protein zag-1): (L4 larva Ce, in situ reporter) PMID:32814896
- alr-1 (Homeobox ARX homolog alr-1): (L4 larva Ce, in situ reporter) PMID:32814896
- dop-3 (Dopamine receptor 3): (Nematoda Life Stage, in situ reporter) PMID:33378642
- dve-1 (Homeobox protein dve-1): (L4 larva Ce, in situ reporter) PMID:32814896
- unc-30 (Homeobox domain-containing protein;Homeobox protein unc-30): (L4 larva Ce, in situ reporter) PMID:32814896
- ceh-88 (Homeobox domain-containing protein): (L4 larva Ce, in situ reporter) PMID:32814896
- ceh-44 (Homeobox protein cut-like ceh-44): (L4 larva Ce, expression assay) PMID:32814896
- ceh-39 (Homeobox protein ceh-39): (L4 larva Ce, in situ reporter) PMID:32814896
- ceh-41 (Homeobox domain-containing protein): (L4 larva Ce, in situ reporter) PMID:32814896
- ceh-20 (Homeobox protein ceh-20): (L4 larva Ce, expression assay) PMID:32814896
- unc-46 (Lysosome-associated membrane glycoprotein 5): (Nematoda Life Stage, in situ reporter) PMID:33378642; (Nematoda Life Stage, in situ reporter) PMID:27740909
- ceh-21 (Homeobox protein ceh-21): (L4 larva Ce, in situ reporter) PMID:32814896
- npr-1 (Neuropeptide receptor npr-1): (Nematoda Life Stage, in situ reporter) PMID:11896167
- ceh-74 (Homeobox domain-containing protein): (L4 larva Ce, in situ reporter) PMID:32814896
- unc-62 (Homeobox protein unc-62): (L4 larva Ce, in situ reporter) PMID:32814896
- flp-3 (TPLGTMRF-amide): (dauer larva Ce, in situ reporter) PMID:33378642
- ina-1 (Integrin alpha ina-1): (L4 larva Ce, in situ reporter) PMID:31461926
- unc-47 (Vesicular GABA transporter): (Nematoda Life Stage, in situ reporter) PMID:10414952; (Nematoda Life Stage, in situ reporter) PMID:27740909; 1 more
- nsy-7 (Transcription factor nsy-7): (L4 larva Ce, in situ reporter) PMID:32814896
- ced-10 (Ras-related protein ced-10): (Nematoda Life Stage, in situ reporter) PMID:11714673
- ceh-89 (Homeodomain-only protein): (L4 larva Ce, expression assay) PMID:32814896
- ceh-30 (Homeobox protein ceh-30): (L4 larva Ce, in situ reporter) PMID:32814896
- ceh-82 (Homeobox domain-containing protein): (L4 larva Ce, in situ reporter) PMID:32814896
- unc-25 (Glutamate decarboxylase;Glutamate decarboxylase 1): (Nematoda Life Stage, expression assay) PMID:27740909; (Nematoda Life Stage, in situ reporter) PMID:33378642; 2 more
- ceh-100 (Homeobox domain-containing protein): (L4 larva Ce, expression assay) PMID:32814896
- ceh-48 (One cut domain family member): (L4 larva Ce, in situ reporter) PMID:32814896
- kin-20 (Casein kinase I isoform delta): (L1 larva Ce, in situ reporter) PMID:31910362; (L2 larva Ce, in situ reporter) PMID:31910362
- ceh-38 (Homeobox protein ceh-38;One cut domain family member): (L4 larva Ce, in situ reporter) PMID:32814896
